Gene set: enlarged pancreatic islets
Species: Mus musculus (genes given as human orthologs)
Database: Harmonizome dataset MPO Gene-Phenotype Associations
Description: increase in the size of the clusters of hormone-producing cells that are scattered throughout the pancreas (Mammalian Phenotype Ontology, MP_0009171)
Link: http://www.informatics.jax.org/searches/Phat.cgi?id=MP:0009171
Set type: phenotype
Association: gene-phenotype associations from phenotyping studies of knockout mice
Measurement: association by various assays depending on phenotype

Genes (39):
AGPAT2, AKT2, ALMS1, ANXA7, ATXN2, BRD2, CCDC80, CPE, CTF1, EHD4, ESR2, FFAR4, FSTL3, GCGR, GDF11, INVS, KMT2B, LEP, LEPR, LIPE, MEN1, OPRM1, PAX2, PDPK1, PGR,
PIK3CB, PPARG, PRKCI, RAPGEF3, RIMS2, SCG5, SH2B1, SLC2A4, SOCS7, SOX9, THBS1, TNK1, TOP3B, TUB
